Organism: Homo sapiens
Source: ChEA3 tissue library, cervix
Content: genes co-expressed with the factor in samples of this tissue

Co-expressed genes (300):
B4GALT7, ZNF768, TRIM74, PDE2A, ANKRD34A, SETD1A, RUSF1, SRCAP, RNF208, ZNF865, SLC41A1, GNMT, UBQLN4, ELK1, ZDHHC9, BORCS8-MEF2B, NOL3, SLC19A1, EEF2, HSD17B1P1, C13orf42, PRKAR1B, TCAP, CMTM1, TSC22D4,
ZNF653, MED12, RP11-5A19.5, SYDE1, ZNF672, WIZ, TCF3, FOLR1, FHL3, NUMBL, EEFSEC, ZMIZ2, NFKBIL1, MMP23B, EVPLL, ZSWIM5, GARIN5A, SAMD1, SLC38A5, SEZ6L2, LRRC61, IZUMO4, AGPAT2, AC005943.2, GIT1,
PRR14, ZNF358, SNX33, SERPINF2, MEN1, IQCE, PODXL, SPINDOC, RP11-438J1.1, FOXF2, KCND1, ALDOA, NTS, SAMD10, SCAMP2, PRPF19, BTBD2, ARRDC2, TMEM221, RP4-730K3.3, OTUD5, PHETA1, ZNF609, TAOK2, BANF1P2,
SYVN1, NXPE2, CRTC2, ARID3C, FGF17, FOXC1, CCN5, ASPDH, RP11-565P22.6, SH3BP5L, C11orf24, PRKCSH, CPNE2, DYRK1B, CAP2P1, TBC1D3C, SLC27A3, PLP2, FXYD7, TAB1, RAB40C, APEX2, MEF2D, SMG7, AGAP3,
B4GALT2, RCOR2, MCRIP2P1, PIGT, LRP5, AC004057.1, TNFRSF1A, BMP6, OSBP2, MSLNL, PRSS21, COL4A6, PLD3, HLA-U, SSTR5, CRTC1, RHOT1P1, RP11-242D8.3, MSLN, NUS1P1, GDI1, DPY19L2P5, RP13-128O4.3, IP6K1, ZNF395,
ADGRE5, ANKRD24, FARSA, CTD-2318O12.1, WBP1LP2, ATXN2L, UBAP2L, MED25, PGLS, ELF4, ONECUT2, SLC16A8, SMARCC1, KIAA0319, FOXO4, KLK1, AL109927.1, GATA2, SF3A2, IKZF4, C1orf226, RP5-1087E8.2, ATN1, RPS2P5, VSIG10L,
RAVER1, C8orf58, PTPN23, TBX20, HCG4B, WASH7P, PSCA, FXYD4, RNF44, FLOT2, SRMS, FBRSL1, IFITM10, GAGE2E, CDC37, AC006449.1, AC006449.2, WFDC10B, ALX1, RARA, SIN3B, RPL23AP42, CACNG6, ABTB1, POM121,
ZNF784, UROC1, SETD1B, ZNF579, TMEM214, RP11-599J14.2, ARAF, SBK3, KCTD15, TMEM164, SOX12, ZNF524, CAPNS1, PANX2, E2F1, PPAN-P2RY11, MPG, CHERP, PRR12, HOXC10, MGAT4B, RNF216, FBXL16, HHLA1, LY6K,
CA9, RNF40, GORASP1, INPPL1, PRKCG, SCNN1D, DHX37, DNAAF5, POM121C, RAB11B, INO80E, WIPI2, RP11-274B21.4, ABCC3, NLRX1, DEPDC7, CCDC120, AC005077.14, GRB10, RP11-460E7.8, DHX33, RP11-551L14.7, MAPK3, PPP6R1, WASH4P,
DMTN, RASGEF1C, PYCR1, HYAL3, CCDC86, CLDN9, TFE3, AC234582.1, THOP1, REPIN1, TSSK3, EMD, CPNE9, SCAMP3, NOXA1, RP13-254B10.1, NCOA6, DAP, NPRL3, RP11-396M11.1, UBASH3A, ARHGEF11, C1QL1, PAQR4, ABCD1,
LLNLR-304A6.2, MATK, RPRD2, USP21, VPS39, TMPRSS3, YIPF2, SRRM2, PRSS36, PIAS4, DVL3, OR7E7P, LTBP4, BAG6, ABHD17C, CDK5R2, WASF2, RBM10, TJAP1, PIERCE1, VEGFB, SLC8B1, UBQLN4P1, PNCK, RNF220,
ZYX, ZNF592, AC234582.2, PTPRR, NCLN, KRTAP5-1, THAP8, CYP2W1, RPS4XP3, TEAD4, LOXL2, MT4, IGLJCOR18, RPS2, GABRP, HYI, CREB3L3, KIAA2013, STXBP2, TPSP2, PLIN3, MAP3K10, ATF5, CLU, ZNF48

Transcription factor: ZBTB12 (zinc finger and BTB domain containing 12)
